# embryonic ventral midline neuroblast

Organism: Drosophila melanogaster
Source: Alliance of Genome Resources curated wild-type expression

Neuroblast of the embryonic ventral midline that is a precursor to larval ventral midline neurons, which are found in the ventralmost part of the ventral nerve cord (Kearney et al., 2004). There are four of these cells per neuromere and each divides once to produce two progeny cells (Kearney et al., 2004).

Genes expressed here (19):
- cdi (center divider): (embryonic stage 15, in situ reporter) PMID:10390152; (embryonic stage 12, RNA in situ) PMID:10390152; 14 more
- CenB1A (Centaurin beta 1A): (embryonic stage 12, RNA in situ); (embryonic stage 11, RNA in situ)
- CG45075 (uncharacterized protein): (embryonic stage 11, RNA in situ); (embryonic stage 12, RNA in situ)
- CG7379 (uncharacterized protein): (embryonic stage 11, RNA in situ); (embryonic stage 12, RNA in situ)
- esg (escargot): (embryonic stage 10, immunohistochemistry) PMID:11285234
- HGTX (HGTX): (embryonic stage 11, RNA in situ); (embryonic stage 12, RNA in situ)
- Kr (Kruppel): (embryonic stage 9, RNA in situ) PMID:1905819
- Kr-h1 (Kruppel homolog 1): (embryonic stage 12, RNA in situ); (embryonic stage 11, RNA in situ)
- Men (Malic enzyme): (embryonic stage 12, RNA in situ); (embryonic stage 11, RNA in situ)
- nerfin-1 (nervous fingers 1): (embryonic stage 12, RNA in situ); (embryonic stage 11, RNA in situ)
- NetA (Netrin-A): (embryonic stage 11, RNA in situ); (embryonic stage 12, RNA in situ)
- pros (prospero): (embryonic stage 11, RNA in situ); (embryonic stage 12, RNA in situ)
- rst (roughest): (embryonic stage 11, RNA in situ); (embryonic stage 12, RNA in situ)
- shep (alan shepard): (embryonic stage 12, RNA in situ); (embryonic stage 11, RNA in situ)
- Stam (Signal transducing adaptor molecule): (embryonic stage 12, RNA in situ); (embryonic stage 11, RNA in situ)
- timeout (timeout): (embryonic stage 11, RNA in situ); (embryonic stage 12, RNA in situ)
- Tl (Toll): (late extended germ band stage, in situ reporter) PMID:7821222; (embryonic stage 11, in situ reporter) PMID:7821222; 4 more
- vnd (ventral nervous system defective): (embryonic stage 11, immunohistochemistry) PMID:17070676
- zfh1 (Zn finger homeodomain 1): (embryonic stage 11, RNA in situ) PMID:19863267

Further genes annotated to more specific terms (18):
- ab (abrupt)
- ac (achaete)
- Ank2 (Ankyrin 2)
- ase (asense)
- cas (castor)
- elav (embryonic lethal abnormal vision)
- en (engrailed)
- Hem (HEM-protein)
- l(1)sc (lethal of scute)
- lov (jim lovell)
- nub (nubbin)
- numb (numb)
- pdm2 (POU domain protein 2)
- sc (scute)
- SoxN (SoxNeuro)
- spdo (sanpodo)
- spir (spire)
- wor (worniu)

Identifier: FBbt:00005565
Parent terms: is a embryonic neuroblast; is a midline neuroblast of ventral nervous system; is a somatic cell of ectoderm; part of mesectoderm; part of embryonic midline of ventral nerve cord
Child terms with annotated genes: VUM precursor (17); MP3 precursor (10)
